# receptor decoy activity

Organism: Homo sapiens
Source: Gene Ontology annotations
Aspect: molecular function
Evidence codes: IDA direct assay; IMP mutant phenotype; NAS non-traceable author statement

Binding and sequestering a specific receptor ligand to prevent it from binding to its regular receptor.

Genes annotated directly (8):
- ACKR5 (atypical chemokine receptor 5): enables, IDA PMID:37554323
- NPR3 (natriuretic peptide receptor 3): enables, IDA (has input NPPA; has input NPPB; directly negatively regulates hormone activity; directly negatively regulates neuropeptide hormone activity) PMID:17951249
- TREM1 (triggering receptor expressed on myeloid cells 1): enables, IDA (occurs in extracellular region) PMID:26561551
- CTLA4 (cytotoxic T-lymphocyte associated protein 4): enables, IDA (has input CD86; part of negative regulation of T cell activation) PMID:11279501; IDA (has input CD80; part of negative regulation of T cell activation) PMID:11279502
- ACKR2 (atypical chemokine receptor 2): enables, IDA PMID:18201974; IMP PMID:23633677
- TNFRSF6B (TNF receptor superfamily member 6b): enables, IDA PMID:10318773; IDA PMID:9872321
- TNFRSF10C (TNF receptor superfamily member 10c): enables, IDA PMID:9242610; IDA PMID:9314565
- TNFRSF10D (TNF receptor superfamily member 10d): enables, IDA PMID:9430226; IDA PMID:9537512

Complexes and other annotated entities (4):
- Interleukin-22 decoy receptor complex: enables, NAS PMID:19285080
- Interleukin-36 antagonist complex: enables, NAS PMID:34365521
- IL33-IL1RL1 decoy complex: enables, NAS PMID:27640624
- TNFSF14-TNFRSF6B receptor-ligand complex: enables, NAS PMID:35604387

Identifier: GO:0140319
Synonyms: decoy receptor
Parent terms: is a molecular sequestering activity
